CXorf51B (Homo sapiens): relations recorded in curated interaction databases

CXorf51B interacts with AP2M1 (IntAct/BioGRID) [PMID 32296183].